DEMECLOCYCLINE HYDROCHLORIDE
Homo sapiens, Harmonizome dataset DGIdb Drug Targets 2026

Link: https://dgidb.org/results?searchType=drug&searchTerms=DEMECLOCYCLINE HYDROCHLORIDE
Set type: drug
Association: protein-drug associations by data aggregation and curation
Measurement: association by data aggregation

Genes (7):
MRPL36, RPSA, POLB, POLK, BAZ2B, KDM4A, EHMT2
